Organism: Homo sapiens
Source: Enrichr library PFOCR Pathways 2023
Set type: genes read from a pathway figure of a published paper
Resource: https://pfocr.wikipathways.org/

Genes (9):
ARID5A, BCL10, CARD11, DCP2, EDC4, MALT1, N4BP1, TLR4, UPF1

Gene list: PMC7407594 F4
Study: PMC7407594
